# leukocyte mediated cytotoxicity

Organism: Homo sapiens
Source: Gene Ontology annotations
Aspect: biological process
Evidence codes: IEA electronic annotation; IMP mutant phenotype

The directed killing of a target cell by a leukocyte.

Genes annotated directly (2):
- PRF1 (perforin 1): involved in, IEA
- STXBP2 (syntaxin binding protein 2): involved in, IMP PMID:19884660

Further genes annotated to more specific terms (61):
- ARG1 (arginase 1)
- ARL8B (ARF like GTPase 8B)
- AZU1 (azurocidin 1)
- CD2 (CD2 molecule)
- CD226 (CD226 molecule)
- CEBPG (CCAAT enhancer binding protein gamma)
- CLEC2A (C-type lectin domain family 2 member A)
- CORO1A (coronin 1A)
- CTSC (cathepsin C)
- CTSG (cathepsin G)
- CTSH (cathepsin H)
- DAO (D-amino acid oxidase)
- ELANE (elastase, neutrophil expressed)
- EMP2 (epithelial membrane protein 2)
- F2 (coagulation factor II, thrombin)
- FCGR1A (Fc gamma receptor Ia)
- FCGR1BP (Fc gamma receptor Ib, pseudogene)
- FCGR2A (Fc gamma receptor IIa)
- FCGR2B (Fc gamma receptor IIb)
- FCGR2C (Fc gamma receptor IIc (gene/pseudogene))
- FCGR3A (Fc gamma receptor IIIa)
- FCGR3B (Fc gamma receptor IIIb)
- GRB2 (growth factor receptor bound protein 2)
- GSDMB (gasdermin B)
- GZMB (granzyme B)
- HCST (hematopoietic cell signal transducer)
- HLA-A (major histocompatibility complex, class I, A)
- IGHE (immunoglobulin heavy constant epsilon)
- IGHG1 (immunoglobulin heavy constant gamma 1 (G1m marker))
- KIF5B (kinesin family member 5B)
- KIR3DL1 (killer cell immunoglobulin like receptor, three Ig domains and long cytoplasmic tail 1)
- KLRF2 (killer cell lectin like receptor F2)
- KLRK1 (killer cell lectin like receptor K1)
- LYST (lysosomal trafficking regulator)
- MICA (MHC class I polypeptide-related sequence A)
- MPO (myeloperoxidase)
- NECTIN2 (nectin cell adhesion molecule 2)
- NFKBIZ (NFKB inhibitor zeta)
- NKG7 (natural killer cell granule protein 7)
- PCYOX1L (prenylcysteine oxidase 1 like)
- PIK3CB (phosphatidylinositol-4,5-bisphosphate 3-kinase catalytic subunit beta)
- PIK3R1 (phosphoinositide-3-kinase regulatory subunit 1)
- PLEKHM2 (pleckstrin homology and RUN domain containing M2)
- PVR (PVR cell adhesion molecule)
- RAET1E (retinoic acid early transcript 1E)
- RAET1G (retinoic acid early transcript 1G)
- RAET1L (retinoic acid early transcript 1L)
- SLAMF7 (SLAM family member 7)
- SNAP23 (synaptosome associated protein 23)
- STX11 (syntaxin 11)
- TRA (T cell receptor alpha locus)
- TRB (T cell receptor beta locus)
- TREM1 (triggering receptor expressed on myeloid cells 1)
- TUBB (tubulin beta class I)
- TUBB4B (tubulin beta 4B class IVb)
- ULBP1 (UL16 binding protein 1)
- ULBP2 (UL16 binding protein 2)
- ULBP3 (UL16 binding protein 3)
- VAMP7 (vesicle associated membrane protein 7)
- VAMP8 (vesicle associated membrane protein 8)
- VAV1 (vav guanine nucleotide exchange factor 1)

Identifier: GO:0001909
Synonyms: immune cell mediated cell death; immune cell mediated cell killing; immune cell mediated cytotoxicity; leucocyte mediated cytotoxicity
Parent terms: is a cell killing; is a leukocyte mediated immunity
Child terms with annotated genes: antibody-dependent cellular cytotoxicity (9); T cell mediated cytotoxicity (12); natural killer cell mediated cytotoxicity (35); neutrophil mediated cytotoxicity (9)
